Gene set: Adrenal Gland Hyperfunction
Species: Homo sapiens
Database: Enrichr library DisGeNET
Set type: genes associated with a disease
Resource: https://www.disgenet.org

Genes (21):
ACE, BAG1, CD163, CHST3, CPA1, CYP11B2, GABRA6, GIP, GIPR, HMGCR, HSD11B1, LEP, NR3C1, PLG, POMC, PRKACA, PRKAR1A, SERPINE1, SSTR2, SSTR5, VWF
